GO term: cannabinoid receptor activity
Species: Xenopus laevis
Database: Gene Ontology annotations
Description: Combining with a cannabinoid to initiate a change in cell activity. Cannabinoids are a class of diverse chemical compounds that include the endocannabinoids and the phytocannabinoids.
Identifier: GO:0004949
Synonyms: cannaboid receptor
Parent terms: is a G protein-coupled receptor activity
Aspect: molecular function
Evidence codes: IEA electronic annotation; ISS sequence or structural similarity

Genes annotated directly (4):
- cnr1.L (cannabinoid receptor 1 (brain) L homeolog): enables, IEA
- cnr1.S (cannabinoid receptor 1 (brain) S homeolog): enables, IEA; ISS
- cnr2.L (cannabinoid receptor 2 L homeolog): enables, IEA
- cnr2.S (cannabinoid receptor 2 S homeolog): enables, IEA
